PMC10066286-42003 2023 4732 MOESM7 ESM.xlsx-Supplementary Data 4-Supplementary Data 4 Gene Effect Scores In TP53-altered And TP53-wild-type AML Cell Lines From The DepMap Datasets TP53
Homo sapiens, Enrichr library Rummagene transcription factors

Study: PMC10066286
Set type: gene sets mined from supplementary tables of open-access papers
Resource: https://rummagene.com/

Genes (31):
SLC7A11, FGD6, SMAD6, CDH8, MSANTD3, ZIK1, AUTS2, BEND3, CROT, PPFIBP1, SERPING1, NXT2, BRIP1, KIF14, ANKS1A, DNAH14, HRK, NPC1, TIAM1, KNTC1, FTO, IQGAP3, CPD, ARHGEF7, ELL2,
PRKCI, IRS2, DLG5, ETV3, BUB1B, TRPS1
